PMC5682285-41467 2017 1744 MOESM8 ESM.xlsx-Change In Both CSDE1 KD hESCs-gene Id AR
Homo sapiens, Enrichr library Rummagene transcription factors

Study: PMC5682285
Set type: gene sets mined from supplementary tables of open-access papers
Resource: https://rummagene.com/

Genes (1248):
RUMY1, PDP1, KLHL15, UBE2T, HSPB8, CAMK2N2, DPEP3, CDKN1B, NUS1, SESN3, PLXND1, FADS3, PDS5A, BET1, ARC, TICRR, GALNT10, GPR161, PARVA, SERPINF1, IGDCC3, PTAR1, SPRY2, MGAT5B, MAL2,
CHCHD2P9, SESN2, SDSL, GRHL2, SEMA6C, ACER3, TRDN, QKI, C1QTNF12, SLC43A2, L1TD1, C2CD5, RABGAP1L, PLPP3, TMEM158, CRTC3, RIC8A, ANKRD52, MOB3B, IMPA1, RHOB, STK40, GNPTAB, PTX3, SOWAHC,
MCRIP1, LIN28A, COL2A1, PSMD10, SPINT2, ARL5B, RBP7, DARS1, CCKBR, REPIN1, TOLLIP, FILIP1, FBLIM1, FAM168B, BMPR1A, TNFRSF10A, GNG11, FGF18, E2F1, CD24, ZCCHC3, GSDME, UFL1, MAML3, SMIM15,
DNAJC10, KIT, AP1S2, ELK3, CALB1, LAMP2, DPEP1, TMED7-TICAM2, ST14, ALG6, EIF2AK2, SKIC3, ASS1, SFXN5, AGO1, MSRB2, ITM2B, PPP1R2, NUFIP2, TMPRSS2, LPAR6, SCAMP1, CGGBP1, SIRT1, TMEM92,
TPBGL, TRIM71, GPR3, AHNAK, NES, SERINC5, KLF11, IFITM1, SPSB4, TRAM1, CAMK2D, SLC25A4, FBN1, ASPH, CNFN, CHP2, REXO1, GOLPH3, SLC35A5, LRP8, RTN3, PPP1R2P1, SCAND1, TSPAN2, KCNJ4,
CDH6, RAB28, P4HA1, OAF, CEBPZ, RUMY4, SNX6, SVIL, FOXH1, PDLIM3, AKR1C2, TMEM38B, FGFR2, HLA-DQB2, LHX5, DSC2, OPRL1, MED14, HS3ST4, NCOR2, SLC39A10, SSH3, TWSG1, RAB3C, OBSCN,
ITGA3, GATM, IKBKB, PML, VSTM2L, VAMP3, SEMA6A, B3GAT1, SOCS7, ZNF787, H1-0, VAMP5, TM9SF3, IRX1, GPR153, JADE3, TAC3, DIAPH2, F2RL1, ZNF217, APOL1, PTN, LRRC40, CBLC, TFDP3,
GAL, VPS28, TSPAN6, AMOTL1, VIPR1, EMC10, FGF2, SLFN11, FGFR1OP2, GALNT12, CLU, CD248, B3GNT7, ANKRD65, PLS1, FGFR4, DRAM2, RASD1, ELOVL4, PCP4, KNDC1, GRPR, FAM20C, ODC1, SYN3,
ZNF558, GNG4, P3H4, ADAMTS15, AKR1C3, SIT1, TPGS1, PPP2R5B, RESF1, PELI2, ADGRL3, AHSP, PPP1R3F, NMI, MAD2L1BP, CCM2, SFN, SLC22A23, TGFBR1, CDCP1, KCTD15, B3GALT5, SHISA2, TNFRSF10C, IDO1,
IMPACT, CDC42BPG, ADM, SLC66A2, TFF3, FRMD4A, NPFFR2, SOX8, RAX, RLN1, CLIC4, CSF1, ANKRD27, CASK, LRATD2, FABP5, SMG1, EPHB3, TLL2, FEM1A, FAM199X, UBA2, KLHDC7A, PGPEP1, MED6,
PLAU, CD164L2, FASN, TMC4, UST, GPR160, DRD4, ITPKB, TCERG1L, RYBP, SINHCAF, S100A6, GLTP, GXYLT1, STXBP3, SLC45A3, LY6E, NOP56, DHRS3, LPL, ZNF467, SLC30A1, STAM, ARL5A, MRC2,
XPOT, RHOU, ZBTB26, GJA1, USP9X, DCHS1, TMTC1, GPR143, HNRNPDL, MAP4, CHGA, CHSY1, RAB5A, RHPN2P1, YEATS4, CRYBA4, P3H2, GOLT1B, CRYBB1, SENP2, RB1CC1, GDF15, PIR, ULK1, PODXL,
SEMA7A, CARD11, SAMD4B, CHST7, SPATA18, TRIB1, RAB38, B3GNT3, REEP4, PKNOX2, TMEM61, CST6, CLDN12, PRDM14, KDM6A, TNKS2, SHISA3, LAD1, ST3GAL2, FAM110A, BMP4, IGFBP2, SLC30A7, CD2AP, TMEM54,
GPR63, PKP3, PEA15, OLIG1, ZDHHC14, B3GALT6, EFNB2, DACT1, WDR86, MYF6, KCTD6, TENT5B, HACD1, GPC6, SOX9, ID2, COL5A2, HCN4, CRABP2, PKN2, TENM3, RARA, SMIM1, UNC93B1, SPRY1,
EMILIN1, RPTOR, DCP2, SLC71A1, CEBPD, JUN, MAGT1, JAKMIP2, KLHL4, RNF11, LCN10, MYCN, PGBD5, GALNT3, LITAF, CCDC85B, NPW, DAZ3, HOOK1, VGF, FEZ1, TP53, SULF1, FAM131C, REEP5,
WHAMM, SGK1, CAVIN1, SPATC1L, APLNR, DRAXIN, ADGRB1, VAT1L, CDH8, TBC1D16, ACTA2, AGRN, MYL7, LAPTM4B, TLNRD1, RNF24, KIFC3, RTL5, CTSH, FABP7, ID4, CPNE2, HTR1D, AP1M1, NXT2,
OSBPL8, PERP, KCNS3, CNTNAP2, DNAJB14, SOX3, HGSNAT, GCNT1, FST, PRDX3, TMEM125, GALNT1, TMEM98, PRPS2, RAB17, SKIDA1, MAST2, RASSF7, LMO1, TOB1, SIX3, CD9, DNAJB5, RHOH, PXDC1,
IGSF21, TADA1, NPR1, CYRIA, NEBL, RUMY3, ABCC4, CDR2L, L2HGDH, MFSD6L, ITLN1, RGS10, CYCS, IGFBP5, CABLES1, MFGE8, DDX3X, PDZD8, FADD, FZD7, GALM, SERPINB9, PTCH1, TMEM160, FEZF1,
EMP3, TOM1, RHPN2, KRAS, CNTFR, PTGFRN, ATP13A3, SH3GL2, FOXI3, LAYN, PDGFB, ESYT2, IARS2, RNF212, TNFRSF19, RAB31, PHC2, S100A16, MMP14, TNPO1, TERF1, RNASET2, SFRP5, ISG15, TET1,
CLIP2, PLPP1, MMP25, VCP, MAP4K3, JOSD1, BGN, IP6K3, PIP4K2B, ADCY2, CD4, ISLR, AKT3, STRBP, CDH10, GNA13, TMA16, MACROH2A1, EMB, RBM15B, MSN, ARPC5L, PRELID3B, ETV4, VILL,
NTF4, RAP1GAP, PPP1R2B, COL1A2, NEFL, RUMY2, CSDE1, MLPH, RAB22A, R3HCC1, PAWR, DYSF, UBALD2, ITPRIP, LIMK1, RNF168, SLC7A2, PARD6A, SAMHD1, NSG1, PCNX3, NPTX2, WDHD1, PCMTD2, SNAPC1,
ZNF146, STEAP3, GYPC, TM4SF1, PLCL2, MT1X, ZNRF3, APH1B, SLC16A1, CCL26, USP54, PCYT1B, AMIGO2, SMIM3, VWA5A, SEMA4D, EXT1, MSX2, JUND, CTSV, FZD5, SERPINE1, MARVELD1, PHACTR2, ARHGEF19,
PRKAR2B, ATP11C, MFAP4, N4BP3, RIMOC1, GRB10, TNNC1, CAVIN4, CSNK1D, SNPH, TMEM209, ZHX2, RPL39L, TESK1, ELMO1, DLK1, NCBP2AS2, PRODH, ATP1B2, VASH1, SNN, SEMA4A, UXS1, BCL7C, PLEKHB2,
AGPAT3, INPPL1, STMN3, ACTA1, NECTIN3, FKBP10, CAMK2N1, IQSEC1, RECK, ADAMTS12, SYT7, SLC30A6, ABCE1, MTDH, ETV6, TOMM40L, PLEKHO1, NTS, CHST2, ASXL1, BRINP1, ERO1A, ST6GALNAC5, P2RY1, FOLR1,
PABPC3, CER1, CSPG4, ATF7IP, TCF7L1, GABRB3, SHROOM3, TNFAIP1, NAMPT, FOSL1, CPNE7, MPHOSPH6, C2CD4B, SMC5, SARDH, TXNDC16, CA4, ETNK2, CCNYL2, DAPK3, MYO9B, TRIB2, CGN, CA14, PTPRJ,
RARRES2, MARCHF6, CREG1, MTARC1, LRRCC1, ZDHHC22, SLFN13, ADD2, SOX21, RHBDD2, AKNA, NHSL2, UROD, DDIT4, SHANK3, COLGALT2, GSN, RET, OPN3, G3BP2, KCNK6, FAM241B, CLDN4, SDC2, MED12,
SUCLA2, DDX21, CDH2, DEK, DAZ1, ESF1, BEX1, TFAP2C, KIF1A, RSAD1, FOXB1, LRFN3, CYB561, NODAL, SLC38A1, SIX6, BHLHE41, PEAK1, BEX2, GMFB, SLC25A13, SPTSSB, ANKRD24, A1BG, FGF19,
CENPB, FAT3, ACOXL, APCDD1, WHRN, NTM, FAM3C, PLP1, COL9A2, BCHE, STOM, BCAS3, ORAI2, CRABP1, NT5DC1, DISP1, PIM1, GNG10, DNA2, WNT5B, VIM, DSCC1, AKR1C1, UGP2, RLN2,
ZNF22, PLEKHB1, TMEM63A, IFITM3, DSG2, TRIB3, ADAM8, BHLHE40, LBR, HS6ST2, MARVELD2, S100A11, H2AJ, LRRN1, TMEM88, SOX2, MMP9, KRT19, STT3B, CCSAP, EFNB1, EPHA4, AGPAT5, ECHDC3, APELA,
NXPH4, TDRP, SNX2, STAT5A, ADAMTS2, TPST2, PABPC1, PRDX4, EPHA2, BCL6B, SAP18, PCSK9, SELENOP, PRAG1, CCNYL3, KTN1, DUSP16, ADAMTS8, RC3H2, IER2, KCNK12, IRF2BPL, SERINC1, ZNF341, MEGF8,
SEMA4C, TRIM24, PDGFRB, HS6ST1, WDFY1, TCEA1, SCNN1A, TNFSF9, ADRA2B, SNAI3, ERLIN2, PVALB, CDC42BPA, ME2, CYP2S1, NEFM, DPY19L4, DEPDC1B, PPID, TRPV4, SSR1, HMX2, GRM4, LMAN1, SLC12A7,
TRPM7, KCNF1, USP44, REEP6, TRNP1, GTF2E2, ZNF557, APOL2, CXADR, EVA1B, ACO1, TUBB4A, SNX25, SPTLC1, ABHD3, MXD4, ANKRD1, TRPC6, PRIMA1, DUSP6, XPO1, SDC3, LRRC55, MIEF1, PSMC3,
CHMP5, HDAC7, HELLS, PLA2G4C, ASB13, SF3B4, ADGRL4, ZBTB40, CYGB, MAML1, PSKH1, ATAD5, CTIF, CAVIN3, FXYD6, BSPRY, TMEM200B, TNFRSF10D, BBS10, PHETA2, CPQ, ZNF449, TMED2, PIK3R3, CDH1,
SYT11, CACNG4, TM9SF2, TMEM128, TMTC3, CD82, ACTR1A, SCRN2, C2CD4C, GNA12, CUX1, APLN, TSHZ3, HYAL1, PIGV, GULP1, CYP27A1, DGAT2, SMIM13, DNAJC15, IMMP1L, FRAT2, DCLK1, CCND2, TFE3,
GTF2A1, KIAA1217, CDC42EP1, AKAP1, GBX2, TMEM106B, MAP3K11, ZNF629, CGNL1, SPRY4, SGCB, TFDP1, SLC2A14, ABCD3, SNX4, WBP1L, ACADSB, PALM3, SALL4, CYP26A1, SGPP1, C1QL1, SPTBN4, SAMD10, BMP7,
GSTO1, SELENOF, PALD1, MTX3, PCYOX1, NR6A1, GNG2, KAZALD1, SLC16A10, SLC35F2, CBR3, DUSP5, SLC36A4, PI4K2B, TWIST2, PDIA6, RIN1, PAMR1, PREX1, OLFML3, NHLH2, LRP4, AGTPBP1, ATCAY, PACS1,
HRH2, PPP1CC, RCN2, SH2D3C, BBLN, CCNYL1, SPATA20, GOLIM4, PPP1R9B, CMTM3, HENMT1, PCDH18, LARGE2, PROS1, CTSL, RDH8, PTPN13, ZNF282, IGFBPL1, SUZ12, PGLS, TGFBI, CSGALNACT2, TMEM41B, RPIA,
ENTPD2, CABIN1, TMEM151B, SLC25A36, GADD45G, GALNT18, OSCAR, MGST1, STRA6, ANTXR2, INSR, CCN2, TNFRSF10B, ERMP1, CPZ, IGF2BP3, GCC2, ZNF672, TMEM190, THY1, CD55, HTT, PPIC, SH3PXD2B, RFC3,
TP53I11, PLIN2, MARVELD3, KPNA3, AK3, LAG3, PXYLP1, FXYD6P3, CD70, MDFI, DPPA2, ARHGDIA, COL1A1, PDLIM1, ITGA5, CENPQ, IER5, TLE1, HLA-DQB1, FLI1, PDE4B, CNN1, DCXR, RGP1, ZMPSTE24,
PEX6, COL5A1, SSC4D, CDC50B, LHFPL6, RAB20, IP6K1, ELMO3, NPAS1, BBS9, SPART, CDK1, ID1, ISLR2, FA2H, LAMA5, CDC42EP2, TPM1, OTX2, SCAF1, IER3, LRP10, ZYX, HESX1, GNA14,
KIRREL1, AKIRIN1, CAPN6, TRIM56, DBNDD1, SKA3, TMX1, ARTN, TTC9, COCH, LIMD2, TFRC, IGFBP4, EXOSC4, S100A13, RRBP1, UBE2D1, GABRP, RAB32, BET1L, AKR1C4, MRS2, G2E3, TEP1, TGFBR3L,
STON2, KLRG2, SERAC1, HSD17B12, DESI2, CXXC5, CTSK, TUNAR, SLC6A15, COL9A3, SCGB3A2, SPRED2, AIDA, USP3, SLC17A9, HIPK1, UBA7, GPC4, LUZP2, LRRN2, SPINT1, ZIC3, MIS18BP1, ADRA1D, DAB2IP,
UNC13A, FAM229B, SLC39A8, SEMA5B, ECT2, ETV5, JRKL, VWC2, FGFR3, ETAA1, LGALS1, ACVR2B, SPIN1, RABL6, NRP2, FBLL1, IQGAP1, IL17RD, RARG, C1QTNF6, DAZ4, CFD, HTRA1, PLEKHM2, CXCL14,
PHETA1, WSCD1, NGF, SMARCA4, SRRD, DHTKD1, CCNJL, SYP, ZNF398, EMX1, MMP17, SLC19A2, ZDHHC13, MCHR1, CDC50A, CAMKMT, FZD2, PAIP2B, SEMA3A, RBBP8, SPPL2A, LDHD, ADSS2, B3GNT2, TMEM64,
KCNK1, AASS, CHCHD2, INKA1, MARCHF3, COMMD8, SDHAF1, AP1M2, TRAM1L1, HMOX1, MAP1B, GAS6, SERTAD1, SRGAP2, RNF187, PKIA, SLC4A8, COL8A1, KCNG3, NDRG1, PPP2R2C, SERPINB1, EXTL3, LTB, TMEM200A,
HPDL, KCTD20, ELOVL1, CORO2B, MAN2A1, TMED7, FABP5P3, OTULINL, COL23A1, TRUB1, CCDC152, HSPA1A, RYK, INPP5F, ELOVL5, TMEM87B, SLC2A3, PHLDA1, PSAT1, ZFP36L2, CCDC92B, ABCD1, MVB12B, MT2A, ADAMTSL2,
ARAP3, PPP1R14B, TMTC2, DAZL, JPH4, PRRX2, NPY1R, FERMT2, PTPN14, MMP2, FZD8, SPINK5, SLC11A2, KCNMB4, RBPJ, RBM12B, TFPI2, STK26, USO1, RGS3, GPC3, FRZB, FBXL19, DAZ2, TNIK,
PGRMC2, NPPB, PTH2, KLF15, CITED2, SLC35A4, CDA, EDN1, BCAM, GLT1D1, TOMM34, RBM47, ROR2, BICD1, GPN3, BAP1, IRX2, AKAP12, CLDN3, PPP1R18, LRIG2, ZDHHC2, RFXAP, GNPNAT1, PPAT,
CLDN23, CFAP97, SEC23A, ADAMTS16, SLC52A3, CEMIP2, CHMP2B, PCDHGC3, SLC30A3, PPP1R3B, PKDCC, CPXM1, SMAGP, ENPP5, LSM10, ITLN2, FOCAD, C1QL2, SP5, AIF1, MAP7D1, FSCN1, PIK3R2, PPP1R1A, APH1A,
ADPRS, HSPA13, TM2D1, MRPL57, IGFBP7, TAOK2, ALDH1A3, ATP11B, GLO1, DEXI, MYO1D, PTGES3, CDC73, PRSS8, RHBDF1, SMTNL2, MYO6, AEBP1, ARSI, FAM131B, AP1AR, NFKBIE, CHML
